# PRC1-AS1

Organism: Homo sapiens
Source: Enrichr library lncHUB lncRNA Co-Expression
Set type: genes whose expression correlates most with the named gene across public RNA-seq samples
Resource: https://amp.pharm.mssm.edu/lnchub/

Genes (100):
- KIFC1 (kinesin family member C1)
- CDK1 (cyclin dependent kinase 1)
- WDR76 (WD repeat domain 76)
- RNASEH2A (ribonuclease H2 subunit A)
- TPX2 (TPX2 microtubule nucleation factor)
- RUMY4 (RUMY family member 4)
- KIF2C (kinesin family member 2C)
- FEN1 (flap structure-specific endonuclease 1)
- KIF23 (kinesin family member 23)
- PRC1 (protein regulator of cytokinesis 1)
- RUMY2 (RUMY family member 2)
- KIF11 (kinesin family member 11)
- CDC25C (cell division cycle 25C)
- FANCI (FA complementation group I)
- GINS1 (GINS complex subunit 1)
- BUB1 (BUB1 mitotic checkpoint serine/threonine kinase)
- PLK4 (polo like kinase 4)
- CCNF (cyclin F)
- NCAPG (non-SMC condensin I complex subunit G)
- NDC80 (NDC80 kinetochore complex component)
- TROAP (trophinin associated protein)
- RUMY3 (RUMY family member 3)
- TEDC2 (tubulin epsilon and delta complex 2)
- KIF14 (kinesin family member 14)
- MCM2 (minichromosome maintenance complex component 2)
- KIF18A (kinesin family member 18A)
- CCNA2 (cyclin A2)
- CDCA5 (cell division cycle associated 5)
- CCNB2 (cyclin B2)
- RCCD1 (RCC1 domain containing 1)
- MCM6 (minichromosome maintenance complex component 6)
- FOXM1 (forkhead box M1)
- KIF15 (kinesin family member 15)
- TICRR (TOPBP1 interacting checkpoint and replication regulator)
- NUSAP1 (nucleolar and spindle associated protein 1)
- POLA2 (DNA polymerase alpha 2, accessory subunit)
- CENPI (centromere protein I)
- CENPH (centromere protein H)
- SGO1 (shugoshin 1)
- PCNA (proliferating cell nuclear antigen)
- ZWINT (ZW10 interacting kinetochore protein)
- ZWILCH (zwilch kinetochore protein)
- GTSE1 (G2 and S-phase expressed 1)
- CDC20 (cell division cycle 20)
- RACGAP1 (Rac GTPase activating protein 1)
- ORC6 (origin recognition complex subunit 6)
- CDC45 (cell division cycle 45)
- CCNB1 (cyclin B1)
- TRAIP (TRAF interacting protein)
- KIF18B (kinesin family member 18B)
- NUF2 (NUF2 component of NDC80 kinetochore complex)
- EZH2 (enhancer of zeste 2 polycomb repressive complex 2 subunit)
- CDCA8 (cell division cycle associated 8)
- ARHGAP11A (Rho GTPase activating protein 11A)
- DTL (denticleless E3 ubiquitin protein ligase adapter)
- LMNB1 (lamin B1)
- RUMY1 (regulator of UNG2 and MKLN1 interacting yippee protein 1)
- CENPA (centromere protein A)
- NEK2 (NIMA related kinase 2)
- KPNA2 (karyopherin subunit alpha 2)
- DNAJC9 (DnaJ heat shock protein family (Hsp40) member C9)
- PLK1 (polo like kinase 1)
- RRM2 (ribonucleotide reductase regulatory subunit M2)
- BIRC5 (baculoviral IAP repeat containing 5)
- TK1 (thymidine kinase 1)
- AURKB (aurora kinase B)
- MTFR2 (mitochondrial fission regulator 2)
- CHAF1B (chromatin assembly factor 1 subunit B)
- EXO1 (exonuclease 1)
- CKAP2L (cytoskeleton associated protein 2L)
- MELK (maternal embryonic leucine zipper kinase)
- PCLAF (PCNA clamp associated factor)
- BUB1B (BUB1 mitotic checkpoint serine/threonine kinase B)
- KIF20A (kinesin family member 20A)
- CDKN3 (cyclin dependent kinase inhibitor 3)
- HJURP (Holliday junction recognition protein)
- MCM10 (minichromosome maintenance 10 replication initiation factor)
- UBE2T (ubiquitin conjugating enzyme E2 T)
- CDT1 (chromatin licensing and DNA replication factor 1)
- OIP5 (Opa interacting protein 5)
- H2AZ1 (H2A.Z variant histone 1)
- TTK (TTK protein kinase)
- HROB (homologous recombination factor with OB-fold)
- SKA1 (spindle and kinetochore associated complex subunit 1)
- DLGAP5 (DLG associated protein 5)
- RAD54L (RAD54 like)
- E2F1 (E2F transcription factor 1)
- RAD51 (RAD51 recombinase)
- TRIM59 (tripartite motif containing 59)
- CHAF1A (chromatin assembly factor 1 subunit A)
- NCAPH (non-SMC condensin I complex subunit H)
- CENPU (centromere protein U)
- ASF1B (anti-silencing function 1B histone chaperone)
- CDCA3 (cell division cycle associated 3)
- NCAPG2 (non-SMC condensin II complex subunit G2)
- CDCA4 (cell division cycle associated 4)
- SPC25 (SPC25 component of NDC80 kinetochore complex)
- KIF4A (kinesin family member 4A)
- KIF4B (kinesin family member 4B)
- CEP55 (centrosomal protein 55)
